Organism: Homo sapiens
Source: DGIdb

Targets (4):
- EHMT2 (euchromatic histone lysine methyltransferase 2): DTC
- HPGD (15-hydroxyprostaglandin dehydrogenase): DTC
- KDM4E (lysine demethylase 4E): DTC
- MPHOSPH8 (M-phase phosphoprotein 8): DTC

Compound: DIHYDREXIDINE HYDROCHLORIDE
